deoxyribonucleoside triphosphate catabolic process
Aspergillus nidulans FGSC A4, Gene Ontology annotations

The chemical reactions and pathways resulting in the breakdown of a deoxyribonucleoside triphosphate, a compound consisting of a nucleobase linked to a deoxyribose sugar esterified with triphosphate on the sugar.

Identifier: GO:0009204
Synonyms: deoxyribonucleoside triphosphate breakdown; deoxyribonucleoside triphosphate catabolism; deoxyribonucleoside triphosphate degradation
Parent terms: is a nucleotide catabolic process; is a deoxyribonucleoside triphosphate metabolic process; is a deoxyribose phosphate catabolic process
Child terms with annotated genes: dGTP catabolic process (2); dUTP catabolic process (1)
Aspect: biological process
Evidence codes: IEA electronic annotation

Genes annotated directly (1):
- AN8861: involved in, IEA

Further genes annotated to more specific terms (3):
- ANIA_01202 (protein ndxA)
- ANIA_03331 (uncharacterized protein)
- ANIA_00271 (bifunctional dITP/dUTP diphosphatase)
